Organism: Candida tropicalis MYA-3404
Source: Gene Ontology annotations
Aspect: biological process
Evidence codes: IEA electronic annotation

Genes annotated directly (1):
- NCS2 (Ncs2p): acts upstream of or within, IEA

GO term: tRNA wobble position uridine thiolation
The process in which a uridine residue at position 34 in the anticodon of a tRNA is post-transcriptionally thiolated at the C2 position. This process involves transfer of a sulfur from L-cysteine to position C2 by several steps.
Identifier: GO:0002143
Synonyms: tRNA wobble uridine thiolation; wobble position s2U biosynthesis
Parent terms: is a tRNA wobble uridine modification; is a tRNA thio-modification
